# SL 327

Organism: Homo sapiens
Source: Harmonizome dataset CTD Gene-Chemical Interactions
Set type: chemical
Association: gene-chemical associations by manual literature curation
Measurement: association by literature curation

Genes (14):
JUNB RPS6KA5 EGR1 AHR CREB1 ELK1 MAPK3 FOS MAPK1 FOSL2 CCL2 BDNF FOSB GRIA1

Link: http://ctdbase.org/detail.go?type=chem&acc=C424127
